Schwalie Et al.Nature.G2 Adipose Tissue Mouse
Mus musculus, Enrichr library CellMarker 2024

Set type: marker genes of a cell type
Resource: http://bio-bigdata.hrbmu.edu.cn/CellMarker/

Genes (189):
Acot7, Adam12, Adam23, Adamts12, Adgra2, Adgrl1, Agap1, Alx4, Angpt2, Angptl2, Angptl4, Anxa5, Aoc3, Apbb1ip, Arhgap32, Arid4a, Arid5b, Auts2, Bmper, Btg1, Btg2, C1qtnf12, Cacna1g, Cald1, Calm3,
Ccdc50, Ccnd2, Cd63, Cdh11, Ckap4, Clk1, Clmp, Col13a1, Col15a1, Col18a1, Col1a1, Col1a2, Col27a1, Col3a1, Col4a1, Col4a2, Col5a2, Col5a3, Col6a2, Colec12, Cotl1, Creg1, Crtap, Csnk1a1, Cthrc1,
Ctsk, Ddx3x, Dipk1b, Dpysl3, Ech1, Ednra, Eeig2, Egflam, Egr2, Eid1, Emilin1, Enah, Enpep, Enpp2, Epas1, Eva1b, Fabp4, Fbln7, Fgf10, Fhl2, Fkbp10, Fkbp9, Fmo1, Frem1, Frmd4b,
Fscn1, Fus, Gadd45b, Gas1, Gna12, Gng11, Gpm6b, Gpr153, Gria3, Gsc, Gsto1, Gucy1a1, Hmcn1, Hmgn1, Hspg2, Idh2, Ifi27, Ifngr2, Igsf3, Irs2, Itga2b, Itm2a, Ivns1abp, Kdelr3, Lama2,
Lamb1, Lbh, Ldha, Ldhb, Lgals1, Lix1l, Lmna, Lrrc15, Lum, Mafb, Map2, Map4k4, Marcksl1, Mdk, Mettl9, Mfap2, Mme, Mmp14, Mmp19, Mrfap1, Psap, Myl12a, Myo1b, Noct, Nr2f2,
Nrep, Nxn, Nxph3, P3h1, P3h3, Palld, Pdgfrb, Pear1, Pebp1, Peg3, Penk, Pgrmc1, Phlda3, Plekha6, Plin2, Pofut2, Postn, Ptger3, Pth1r, Ptms, Ptprs, Rassf2, Rbm39, Rcan1, Rcan3,
Rgs2, Rhob, Rnf144a, Rnf149, Rrbp1, Sat1, Cd36, Scarf2, Sdc1, SERF1A, Serpine1, Sgcg, Sgk1, Sh3bgrl3, Sh3pxd2a, Siva1, Slc25a51, Slit2, Sparcl1, Spop, Srpx, Ssr2, Tagln, Tagln2, Tceal9,
Tcf12, Tcf4, TCN1, Timp1, Tmed9, Tmem119, Lcp1, Tpbg, Tpm2, Tpm4, Tubb4a, Tusc3, Txndc5, Vwa1
